Organism: Xenopus laevis
Source: Gene Ontology annotations
Aspect: biological process
Evidence codes: IEA electronic annotation

Genes annotated directly (2):
- spata2.S (spermatogenesis associated 2 S homeolog): acts upstream of or within, IEA
- spata2.L (spermatogenesis associated 2 L homeolog): acts upstream of or within, IEA

GO term: regulation of tumor necrosis factor-mediated signaling pathway
Any process that modulates the rate or extent of the tumor necrosis factor-mediated signaling pathway. The tumor necrosis factor-mediated signaling pathway is the series of molecular signals generated as a consequence of tumor necrosis factor binding to a cell surface receptor.
Identifier: GO:0010803
Synonyms: regulation of TNF signaling; regulation of TNF-mediated signaling pathway; regulation of tumor necrosis factor-mediated signalling pathway
Parent terms: is a regulation of cytokine-mediated signaling pathway
Regulates: regulates tumor necrosis factor-mediated signaling pathway
